regulation of cellular component movement
Homo sapiens, Harmonizome dataset GO Biological Process Annotations 2015

Any process that modulates the frequency, rate or extent of the movement of a cellular component. (Gene Ontology, GO_0051270)

Link: http://amigo.geneontology.org/amigo/term/GO:0051270
Set type: biological process

Genes (624):
AAMP, ABHD2, ABHD6, ABI3, ABL1, ABL2, ABR, ACE, ACTN1, ACTN4, ACVR1B, ACVR1C, ACVRL1, ADA, ADAM10, ADAM15, ADAM17, ADAM8, ADAM9, ADARB1, ADGRA2, ADGRG1, ADIPOQ, ADORA1, ADORA3,
ADRA2A, ADRB1, AGT, AGTR2, AIF1, AJUBA, AKT1, AKT2, ALOX12, ALOX15B, AMOT, AMOTL1, ANGPT1, ANGPT2, ANGPT4, ANGPTL3, ANK2, ANXA3, AP1AR, APC, APEX1, APOD, APOE, APOH, AQP1,
ARAP1, ARAP3, ARHGAP4, ARHGAP5, ARHGDIA, ARHGDIB, ARHGEF39, ARHGEF7, ARSB, ATP1A1, ATP1A2, ATP8A1, B4GALT1, BAG4, BBS2, BBS4, BCAR1, BCAS3, BCL2, BCL6, BCR, BDKRB1, BMERB1, BMP10, BMP2,
BMP4, BMP5, BMPER, BMPR2, BRAF, BST2, C1QBP, C3AR1, C5, C5AR2, CALR, CAMK1D, CAMK2D, CAPN7, CARMIL1, CATSPER1, CBLL1, CCBE1, CCDC40, CCL11, CCL19, CCL2, CCL20, CCL21, CCL24,
CCL25, CCL26, CCL28, CCL3, CCL5, CCL7, CCN1, CCR1, CCR2, CCR7, CCSAP, CD300A, CD74, CD81, CDH1, CDH13, CDK5, CDK6, CDKN1B, CEMIP, CEP43, CFAP20, CGA, CHRD, CIB1,
CITED2, CLIC4, CMKLR1, CNN2, COL18A1, COL1A1, COL3A1, CORO1A, CREB3, CRIPTO, CSF1, CSF1R, CSNK2B, CTNNA1, CTSH, CX3CR1, CXCL1, CXCL10, CXCL11, CXCL12, CXCL13, CXCL16, CXCL2, CXCL3, CXCL5,
CXCL6, CXCL8, CXCL9, CXCR2, CXCR3, CXCR4, CYP1B1, DAB2, DAB2IP, DACH1, DAG1, DAPK3, DDR2, DIAPH1, DLC1, DLL4, DMTN, DNAAF1, DOCK10, DPEP1, DPYSL3, DRD1, DRD2, DSCAM, ECM1,
EDN1, EDN2, EDN3, EDNRA, EFNA1, EGFL7, EGFR, ELP1, ELP3, ELP5, ELP6, EMP2, ENG, ENPP2, EPB41L5, EPHA1, EPHA2, ERBB4, ETS1, EVL, F10, F2R, F2RL1, F3, F7,
FADD, FAM110C, FER, FES, FGF1, FGF10, FGF16, FGF18, FGF2, FGF4, FGF7, FGR, FLCN, FLRT2, FLT1, FLT4, FOXC2, FOXF1, FOXP1, FSHB, FUZ, GAB1, GAS6, GATA3, GATA4,
GCNT2, GCSAM, GDF2, GLIPR2, GNA12, GNA13, GNRH1, GPER1, GPLD1, GPR173, GRB7, GREM1, GSN, GSX2, GTPBP4, HACE1, HAP1, HAS1, HAS2, HBEGF, HDAC5, HDAC6, HDAC7, HDAC9, HGF,
HIF1A, HMGB1, HMOX1, HOXA7, HRAS, HRG, HSPA5, HSPB1, HYAL1, HYAL2, ICAM1, IFITM1, IFNG, IGBP1, IGF1, IGF1R, IGFBP3, IGFBP5, IGSF8, IL1RN, IL23A, IL24, IL33, IL4, IL6,
IL6R, ILK, INS, INSL3, INSR, IRS1, IRS2, ITGA2, ITGA2B, ITGA3, ITGA5, ITGAV, ITGB1, ITGB1BP1, ITGB3, JAG1, JAG2, JAK2, JAM3, KANK1, KDR, KIF14, KIF20B, KIT, KLF4,
KRIT1, KRT16, LAMA1, LAMA2, LAMA3, LAMA4, LAMA5, LAMB1, LAMP1, LBP, LDLRAD4, LEF1, LGALS3, LGR6, LMNA, LPAR1, LRP1, LRRC15, LYN, MACF1, MADCAM1, MAGI2, MAP2K1, MAP2K2, MAP2K5,
MAP3K1, MAPK1, MAPK14, MAPT, MARVELD3, MCAM, MCC, MEGF8, MET, MIA3, MIEN1, MINK1, MKKS, MMP10, MMP14, MMP28, MMP3, MMP9, MMRN2, MPP1, MSN, MTUS1, MYADM, MYBPC3, MYLK,
MYLK2, MYO1C, MYO1F, MYOC, NCKAP1L, NDRG4, NEFH, NEXN, NF1, NF2, NHERF1, NISCH, NKD1, NKX2-1, NKX6-1, NOD2, NODAL, NOG, NOTCH1, NOX4, NR2E1, NR2F2, NRP1, NRP2, NSMF,
NTF3, NTN1, NTRK3, NUMB, OLFM1, OLFM4, ONECUT1, ONECUT2, OSBPL8, P2RY6, PADI2, PARD6B, PAX6, PBLD, PDCD10, PDCD6, PDE4B, PDE4D, PDGFA, PDGFB, PDGFRA, PDGFRB, PDPK1, PDPN, PF4,
PF4V1, PFN1, PFN2, PGAM4, PHLDA2, PHPT1, PIK3CD, PIK3R1, PIN1, PITX2, PKHD1, PKN1, PKN2, PKP2, PLA2G7, PLAU, PLCB1, PLCG1, PLET1, PLN, PLVAP, PLXNA1, PLXNA2, PLXNA3, PLXNA4,
PLXNB2, PLXNB3, PLXND1, PODN, PODXL, PPARD, PPBP, PPM1F, PRCP, PRKCA, PRKCE, PRKD1, PRKD2, PRKX, PROX1, PRR5L, PTEN, PTGER4, PTGS2, PTK2, PTK2B, PTP4A1, PTPN23, PTPRC, PTPRG,
PTPRJ, PTPRK, PTPRM, PTPRO, PTPRR, PTPRU, PYCARD, RAB11A, RAB25, RAB5A, RABGEF1, RAC1, RAC2, RACK1, RAF1, RAP2A, RAP2B, RAP2C, RAPGEF2, RARRES2, RCC2, RELN, RET, RETN, RFFL,
RGCC, RHOA, RHOD, RIGI, RIPK3, RNASE10, RNF20, RNF41, ROBO4, ROCK1, ROCK2, ROR2, RPS19, RPS6KB1, RRAS, RRAS2, RREB1, S100A14, S100A7, S1PR1, SASH1, SCAI, SCARB1, SCN5A, SCRT1,
SCRT2, SELE, SELP, SEMA3A, SEMA3F, SEMA4A, SEMA4D, SEMA5A, SEMA6D, SEMG1, SERPINB3, SERPINE1, SERPINE2, SERPINF1, SFRP1, SFRP2, SGK1, SH3BGRL3, SHH, SHTN1, SINHCAF, SLIT1, SLIT2, SMAD3, SMAD7,
SMURF2, SNAI1, SNAI2, SORL1, SOX14, SOX9, SP100, SPAG9, SPARC, SPATA13, SPHK1, SPINT2, SRC, SRCIN1, SRF, SRGAP1, SRGAP2, SRGAP2C, SRGAP3, SRI, SRPX2, SST, SSX2IP, STAT3, STAT5B,
STC1, STK10, STK24, STMN1, STRAP, STX4, SULF1, SUN2, SVBP, SYNE2, TAC1, TACR1, TACSTD2, TBCCD1, TBX5, TCAF1, TCAF2, TEK, TFAP2A, TFF2, TGFB1, TGFB2, TGFBR1, TGFBR2, TGFBR3,
THBS1, THBS4, THY1, TIE1, TIMP1, TIRAP, TLR2, TMEM102, TNF, TNFAIP6, TNFRSF14, TNFSF14, TNNC1, TP53INP1, TPM1, TRIB1, TRIM32, TRIP6, TTLL6, TWIST1, ULK4, UNC5C, UNC5D, USP17L2, UTS2,
VASH1, VCL, VEGFA, VEGFC, VEGFD, VIL1, VTN, WAS, WASHC1, WASL, WDPCP, WNT11, WNT3, WNT3A, WNT4, WNT5A, WNT5B, WNT7A, XCL1, ZNF268, ZNF580, ZNF703, ZP3, ZSWIM6
